GIS (AT3G58070)
Arabidopsis thaliana, AGRIS AtRegNet

Confirmed direct targets, PMID 25533953 (2):
- CYP98A3 (cytochrome P450, family 98, subfamily A, polypeptide 3)
- REV (Homeobox-leucine zipper family protein / lipid-binding START domain-containing protein)
